# IMAZODAN TTD 00008552

Organism: Homo sapiens
Source: Enrichr library DSigDB
Set type: genes related to a drug: targets, kinase assay hits, perturbation signatures and literature links
Resource: http://tanlab.ucdenver.edu/DSigDB/DSigDBv1.0/

Genes (11):
KCNQ1 CYP2D6 CYP3A4 AHR PDE2A PDE5A CYP19A1 NR3C1 PDE3A SLC5A7 CYP1A2
